# error-prone translesion synthesis

Organism: Homo sapiens
Source: Harmonizome dataset GO Biological Process Annotations 2025
Set type: biological process
Association: gene-biological process associations from curated gene annotations
Measurement: association by literature curation

The conversion of DNA-damage induced single-stranded gaps into large molecular weight DNA after replication by using a specialized DNA polymerase or replication complex to insert a defined nucleotide across the lesion. This process does not remove the replication-blocking lesions and causes an increase in the endogenous mutation level. For example, in E. coli, a low fidelity DNA polymerase, pol V, copies lesions that block replication fork progress. This produces mutations specifically targeted to DNA template damage sites, but it can also produce mutations at undamaged sites. (Gene Ontology, GO_0042276)

Genes (10):
REV1 POLE2 POLD3 POLK MAD2L2 REV3L POLH POLD2 PRIMPOL POLI

Link: http://amigo.geneontology.org/amigo/term/GO:0042276
